Zfp593 (zinc finger protein 593)
Mus musculus, RegNetwork

Targets (8):
Bysl, Gnl2, Gtpbp4, Ldb1, Nip7, Nsa2, Pbx1, Pno1
